# abnormal microtubule binding

Organism: Schizosaccharomyces pombe
Source: PomBase single-locus phenotype annotations

A molecular function phenotype in which occurrence of microtubule binding by a gene product (usually a protein) in a mutant is abnormal. The affected gene product may be encoded by the mutated gene, or by a different gene.

Genes whose perturbation gives this phenotype (2):
- klp5 (kinesin-8 family plus-end directed microtubule motor Klp5): klp5-Q582P (amino_acid_mutation, Not assayed or wild type, Other) PMID:31427431
- mal3 (microtubule-binding protein Mal3): mal3-Q89R (amino_acid_mutation, Not assayed or wild type, Other) PMID:22134091

Further genes annotated to more specific terms (4):
alp7, dis1, klp2, tea2

Identifier: FYPO:0001943
Parent terms: is a abnormal molecular function; is a binding phenotype
Child terms with annotated genes: abolished microtubule binding (3); decreased microtubule binding (1); increased microtubule binding (1)
